# formation of cytoplasmic translation initiation complex

Organism: Canis lupus familiaris
Source: Gene Ontology annotations
Aspect: biological process
Evidence codes: IBA biological aspect of ancestor; IEA electronic annotation

Joining of the large ribosomal subunit with the translation preinitiation complex, with release of IF2/eIF2 and IF3/eIF3 or IF5B/eIF5B. This leaves the functional ribosome at the AUG, with the methionyl/formyl-methionyl-tRNA positioned at the P site.

Genes annotated directly (2):
- EIF3A (eukaryotic translation initiation factor 3 subunit A): involved in, IBA; IEA
- EIF5 (eukaryotic translation initiation factor 5): involved in, IBA; IEA

Genes annotated directly: involved in, IEA (12):
- EIF3K (eukaryotic translation initiation factor 3 subunit K)
- EIF3B (eukaryotic translation initiation factor 3 subunit B)
- EIF3M (eukaryotic translation initiation factor 3 subunit M)
- EIF3E (eukaryotic translation initiation factor 3 subunit E)
- EIF3G (eukaryotic translation initiation factor 3 subunit G)
- EIF3F (eukaryotic translation initiation factor 3 subunit F)
- LOC479795 (eukaryotic translation initiation factor 3 subunit C)
- EIF3I (eukaryotic translation initiation factor 3 subunit I)
- EIF3H (eukaryotic translation initiation factor 3 subunit H)
- EIF3D (eukaryotic translation initiation factor 3 subunit D)
- EIF3J (eukaryotic translation initiation factor 3 subunit J)
- EIF3L (eukaryotic translation initiation factor 3 subunit L)

Identifier: GO:0001732
Synonyms: cytoplasmic translation initiation complex assembly
Parent terms: is a protein-RNA complex assembly; part of cytoplasmic translational initiation
